# phosphoric diester hydrolase activity

Organism: Schizosaccharomyces pombe
Source: Gene Ontology annotations
Aspect: molecular function
Evidence codes: IBA biological aspect of ancestor; IEA electronic annotation

Catalysis of the hydrolysis of a phosphodiester to give a phosphomonoester and a free hydroxyl group.

Genes annotated directly (2):
- apn2 (DNA-(apurinic or apyrimidinic site) lyase APN2): enables, IBA
- SPOM_SPCC777.06C (hydrolase): enables, IBA

Genes annotated directly: enables, IEA (6):
cgs2 gde1 tdp1 trl1 plc1 pgc1

Further genes annotated to more specific terms (5):
SPOM_SPACUNK4.15, fan1, css1, pld1, ted1

Identifier: GO:0008081
Parent terms: is a phosphoric ester hydrolase activity
Child terms with annotated genes: cyclic-nucleotide phosphodiesterase activity (3); phosphodiesterase I activity (2); C-type glycerophospholipase activity (2); D-type glycerophospholipase activity (1); sphingomyelin phosphodiesterase activity (1); glycerophosphocholine phosphodiesterase activity (1); GPI-mannose ethanolamine phosphate phosphodiesterase activity (1); tyrosyl-DNA phosphodiesterase activity (1)
